TG(15:0/20:4(5Z,8Z,11Z,14Z)/18:3(9Z,12Z,15Z))
Homo sapiens, Harmonizome dataset HMDB Metabolites of Enzymes

Link: http://www.hmdb.ca/metabolites/HMDB43533
Set type: metabolite
Association: protein-metabolite associations by manual literature curation
Measurement: association by literature curation

Genes (34):
APOA1, APOA4, APOA5, APOB, APOC3, APOE, CD36, CEL, CES1, CETP, CPT1A, CPT1B, CPT2, DGAT1, DGAT2, LIPA, LIPC, LIPE, LIPF, LIPG, LPL, MGLL, MOGAT1, MOGAT2, MOGAT3,
MTTP, P4HB, PLB1, PNLIP, PNLIPRP1, PNLIPRP2, PNPLA3, PNPLA4, SLC27A1
